Organism: Rattus norvegicus
Source: Gene Ontology annotations
Aspect: molecular function
Evidence codes: IBA biological aspect of ancestor; IDA direct assay; IEA electronic annotation; IMP mutant phenotype; IPI physical interaction; ISO sequence orthology; ISS sequence or structural similarity

Genes annotated directly (28):
- AABR07013776.1: enables, IEA
- Atp1a1 (ATPase Na+/K+ transporting subunit alpha 1): enables, IPI with Pik3r1 PMID:17728397
- Axl (Axl receptor tyrosine kinase): enables, IPI with Pik3r1 PMID:18292389
- Becn1 (beclin 1): enables, IBA; IEA; ISO
- Becn2 (beclin 2): enables, IBA
- Calm1 (calmodulin 1): enables, IPI with Pik3r1 PMID:17492691; IEA
- Calm2 (calmodulin 2): enables, IPI with Pik3r1 PMID:17492691; IEA
- Calm3 (calmodulin 3): enables, IPI with Pik3r1 PMID:17492691; IEA
- Coro1a (coronin 1A): enables, IEA; ISO
- Dab1 (DAB adaptor protein 1): enables, IPI with Pik3r1 PMID:12882964
- Dab2ip (DAB2 interacting protein): enables, ISS; ISO
- Flt3 (Fms related receptor tyrosine kinase 3): enables, ISO
- Fyn (FYN proto-oncogene, Src family tyrosine kinase): enables, IDA PMID:9460655
- Hcst (hematopoietic cell signal transducer): enables, IEA; ISO
- Igf1r (insulin-like growth factor 1 receptor): enables, IEA; ISS; ISO
- Insr (insulin receptor): enables, IEA; ISO
- Insrr (insulin receptor-related receptor): enables, IEA
- Irs1 (insulin receptor substrate 1): enables, IMP PMID:12850498; IPI with Pik3r1 PMID:12891559; IDA PMID:1380456; IEA; 1 more
- Irs2 (insulin receptor substrate 2): enables, IMP PMID:12850498; IPI with Pik3r1 PMID:12891559; IEA; ISO
- Jak2 (Janus kinase 2): enables, IPI with Pik3r1 PMID:15530849
- Lck (LCK proto-oncogene, Src family tyrosine kinase): enables, ISO
- Met (MET proto-oncogene, receptor tyrosine kinase): enables, IDA PMID:7499789
- Pdgfra (platelet derived growth factor receptor alpha): enables, IPI with Pik3r1 PMID:18421086
- Pdgfrb (platelet derived growth factor receptor beta): enables, IPI with Pik3r1 PMID:18421086
- Ptk2 (protein tyrosine kinase 2): enables, IPI with Pik3r1 PMID:18854312
- Rasd2 (RASD family, member 2): enables, IPI with Pik3ca PMID:14724584
- Tlr4 (toll-like receptor 4): enables, IPI with Pik3r1 PMID:14962484
- Tyro3 (TYRO3 protein tyrosine kinase): enables, IPI with RGD:68478 PMID:10627473; ISO

Further genes annotated to more specific terms (15):
Esr1, Pik3r1, Nlrc3, Sack1b, Ptpn13, Fbxl2, Foxm1, Xbp1, Cbl, Dnm2, Sack1a, Pik3r2, Pik3ap1, Cd2ap, Gsn

GO term: phosphatidylinositol 3-kinase binding
Binding to a phosphatidylinositol 3-kinase, any enzyme that catalyzes the addition of a phosphate group to an inositol lipid at the 3' position of the inositol ring.
Identifier: GO:0043548
Synonyms: phosphoinositide 3-kinase binding; PI3K binding
Parent terms: is a protein binding
Child terms with annotated genes: phosphatidylinositol 3-kinase regulatory subunit binding (15); phosphatidylinositol 3-kinase catalytic subunit binding (3)
